ARID1A
Homo sapiens, miEAA, miRTarBase mature

microRNAs (101):
hsa-miR-5681a hsa-miR-1-3p hsa-miR-1180-5p hsa-miR-548d-3p hsa-miR-448 hsa-miR-222-3p hsa-miR-4518 hsa-miR-4695-3p hsa-miR-4750-3p hsa-let-7e-5p hsa-miR-4303 hsa-miR-3173-3p hsa-miR-3618 hsa-miR-296-3p hsa-miR-548am-3p hsa-miR-4649-3p hsa-miR-4768-3p hsa-miR-101-3p hsa-miR-153-3p hsa-miR-92a-3p hsa-let-7a-2-3p hsa-miR-19b-2-5p hsa-miR-5583-5p hsa-miR-4743-3p hsa-miR-185-5p
hsa-miR-548x-3p hsa-miR-3688-5p hsa-miR-664a-3p hsa-miR-6730-5p hsa-miR-7114-3p hsa-miR-539-3p hsa-miR-876-3p hsa-miR-450b-5p hsa-miR-6891-5p hsa-miR-3149 hsa-miR-561-5p hsa-miR-3177-5p hsa-miR-891a-3p hsa-miR-377-3p hsa-miR-583 hsa-miR-3680-3p hsa-miR-193b-3p hsa-miR-7162-3p hsa-miR-548aj-3p hsa-miR-203a-3p hsa-miR-3190-3p hsa-miR-4652-3p hsa-miR-2681-5p hsa-miR-609 hsa-miR-3613-5p
hsa-miR-548bb-3p hsa-miR-4306 hsa-miR-765 hsa-miR-484 hsa-miR-3129-3p hsa-miR-3150b-3p hsa-miR-31-5p hsa-miR-144-3p hsa-miR-181a-2-3p hsa-miR-548j-3p hsa-miR-6823-5p hsa-miR-4784 hsa-miR-548ah-3p hsa-miR-19b-1-5p hsa-miR-5692a hsa-miR-218-5p hsa-miR-4708-3p hsa-miR-19a-5p hsa-miR-98-5p hsa-miR-507 hsa-miR-628-5p hsa-miR-6134 hsa-miR-6830-5p hsa-miR-1182 hsa-miR-331-3p
hsa-miR-557 hsa-miR-221-3p hsa-miR-548ae-3p hsa-let-7g-3p hsa-miR-548z hsa-miR-3202 hsa-miR-485-3p hsa-miR-196a-3p hsa-miR-548aq-3p hsa-miR-135b-3p hsa-miR-324-3p hsa-miR-4644 hsa-miR-4642 hsa-miR-7854-3p hsa-miR-324-5p hsa-miR-548h-3p hsa-miR-877-3p hsa-miR-1266-5p hsa-miR-4533 hsa-miR-4666a-3p hsa-miR-6512-5p hsa-miR-548ac hsa-miR-3664-3p hsa-miR-488-3p hsa-miR-127-5p
hsa-miR-18a-3p
